Crebbp (CREB binding lysine acetyltransferase)
Rattus norvegicus, ChIP-Atlas target genes

Method: ChIP-seq peaks within 1 kb of the transcription start site, averaged over public experiments; at most 1,000 genes are listed

Genes ranked by mean peak score (769):
Pip5k1c, Flcn, Ankrd13a, Akirin1, Smc3, Por, Sod2, Uchl1, Rita1, Ddx54, Oga, Atg101, LOC499584, Ufsp2, Gnb2, Them6, Eif3b, Fus, Cdipt, Asah1, Gpatch2, Map7d1, Atp5pd, Polg, Pik3r3,
Eed, Sri, Cln8, Cenpn, Tigd5, Septin11, Rnasek, Mtmr14, Ptov1, Galnt10, Tst, Dnmt1, Wasl, Rnaseh2a, Prdx2, Hap1, Raly, Mlst8, Ift27, Uqcrh, Lrrc41, Phrf1, Get3, Slbp, Rpl19,
Nop56, Cops5, Tada3, Arpc4, Dut, Madd, Cd164, Atg16l2, Dbp, Mblac1, Srxn1, Cpsf2, Dpp9, Lrpprc, Ptcd2, Mrps27, Sigmar1, Mrps11, Mrpl46, Cwc27, Prkci, Fam227a, Cby1, Uchl3, Hdac2,
Lsr, Ss18, Prkdc, Mcm4, Diaph1, Gng3, Bscl2, Mgrn1, Arl2, Bcl6, Abhd16a, Polr1g, Aldh4a1, Calm3, Ptdss1, Mterf3, Cct5, Atpsckmt, C17h6orf62, Tbc1d31, Syn1, Bzw2, Ankmy2, Ndst2, Atp6v0c,
Rhbdd3, Ewsr1, Pkia, Lsg1, Tbc1d17, Akt1s1, Ptcd3, Polr1a, Ppm1l, Selenow, Hexim1, Chmp3, Pmvk, Mat2a, Stmn2, Cdca7l, Dgat2, Myl12b, Oxr1, Lars1, Uros, Bccip, Taf15, Ddx23, Vdr,
Timm21, Tardbp, Atg12, Ap3s1, Lyrm1, Dcun1d3, Syvn1, Hyal2, Ephb2, Rpn2, Noct, Syt3, Ppfia3, Ankrd17, Slc35e2b, Myl12a, Dohh, Pafah1b3, Ube2b, Nphp4, Kcnab2, Gabarapl1, Utp18, Fam110a, Ppt2,
Nudt13, Nol8, Pdxdc1, Tsnaxip1, Ranbp10, Dot1l, Hdac1, Tmem260, Bod1, Fos, Cat, Cul2, Cfap77, Zfand3, Vezf1, Fkbp3, Prcc, Aff1, Nmral1, Per2, Zcchc8, Wasf1, Cdc40, Dap3, Ash1l,
Tmem143, Crtc2, Inava, Mocs3, Ift52, Dpm1, Rpp30, Gripap1, Shisa7, Pprc1, Iqch, Aagab, Ss18l1, Psma7, Josd2, Smarcal1, Syngr4, Phka2, Plxna3, Gpr108, Taf6, Cnpy4, Cdt1, Timeless, Ctdp1,
Ins1, Rbks, Babam2, Rtkn2, Tpbg, Nectin3, Gtpbp2, Celsr3, Rab29, Ssrp1, Calcoco1, Phb1, Wdpcp, Mdh1, Fuz, Fbxo33, Kif12, Tufm, Bckdk, Irf3, Uqcr10, Phf12, Tarbp2, C1h11orf58, Lancl2,
Dlst, N4bp2l2, Fam43a, Wbp2, Gtf2i, Crebl2, Srpk1, Krr1, Itpr1, Atp5po, Raver1, Tp53, Snap29, Pip4k2b, Pi4ka, Fam222a, Clpb, Rab28, Mmachc, Ccdc163, Rpgrip1l, Men1, Fto, Ube2a, Steep1,
Uqcrq, Ppib, Sik1, Pank4, Nutf2, Rdm1, Atf7, Fbxw11, Capn15, Ing3, Invs, Erp44, Smim13, Mrps25, Dcps, Nudcd1, Eny2, Psip1, Ufd1, Cdc45, Tmtc3, Cep290, Tmem129, Tacc3, Birc5,
Disp3, Sec11c, Nr4a1, Ap2s1, Pa2g4, Crem, Tspan4, Polr2l, Gtf3c6, Ahcyl2, Ifrd1, Vrk1, Htra2, Aup1, Slc27a4, Prkag2, C5h1orf159, Usp5, Cdca3, Timm17b, Zdhhc14, Derl1, Vcpip1, Lamp1, Cdca4,
Aplf, Fam185a, Csrnp2, Ccdc146, Cdk16, Mlec, Supt4h1, Gtf2f1, Gpank1, Csnk2b, Ifrd2, Bzw1, Gspt1, Usp34, Mepce, Cdk5, Tti2, Plekhb2, Btrc, Sharpin, Mrpl24, Maf1, Smpd3, Kbtbd7, Fosl1,
Zfp513, Tmem198b, Dnajc14, St18, Dusp1, Lta4h, Wnk1, Srrd, Ubqln4, Lamtor2, Tmem160, Mrpl34, Hsph1, Hspa13, Ctf1, G6pd, Banp, Rnf8, Nqo1, Tacc1, Mitf, Cox14, Alg14, Gtf2h4, Ctu1,
Cited1, Ttbk1, Slc29a2, Rexo2, Prune1, Ypel4, M6pr, Cdo1, Rangap1, Prlr, Mfsd1, Sf3b5, Sdccag8, Zfp354a, Zbtb7a, Ccdc90b, Scfd1, Pqbp1, Fbxl14, Gpt2, Desi2, Tle4, Chpf, Zfat, Scrib,
Rab1a, Ywhaz, Rab3c, Dgat1, Aak1, Tomm40, Smim14, Lmnb2, Styxl1, Mdh2, Fbxo46, Zfyve1, Tmem115, Pnkd, Aamp, Fam168a, Magohb, Meis1, Amdhd2, Cdk19, Stat3, Tpm4, Setmar, Med9, Atp5f1d,
Selenop, Prr3, Gnl1, Inpp5b, Tssc4, Napb, Fdps, Akap3, Cant1, Ric8b, Tial1, Tmem134, Mrps18c, Helq, Zfp428, Tmem101, Psmd3, Sde2, Uspl1, Slc6a17, Sik3, Fem1a, Eapp, Trpm7, Mat1a,
Denr, Nr4a3, Max, Pierce2, Ccpg1, Rab33b, Letmd1, Ints10, Tbc1d8, Fra10ac1, Faim2, Eif3d, Zfp418, Serbp1, Zmym6, Cabp1, Ccp110, Atl3, Plekha1, Iftap, Cry2, Mob2, Cecr2, Atp5mc2, Slc39a7,
Serpini1, Rxrb, Pdcd10, Tmbim4, Flad1, Vps51, Prpf40a, Arl6ip6, Tubb2a, Rasal1, Edem2, Zfp637, Ttc33, Galm, Lekr1, Gins4, Trmu, Ncald, Ccdc62, Zfp668, C16h19orf44, Otud4, Gemin6, Dus3l, Dgcr6,
Calr3, Phlpp1, Lin37, Med28, H3f3b, Sgip1, Golim4, Frmd6, Foxp2, Cck, Poldip3, Nedd8, Lrrc51, Gmpr2, Faf2, Dnajb12, Srp19, Polk, Cert1, Trib1, C12h12orf43, Rabac1, Mtm1, Golga7, Acadvl,
Rad18, Rab5c, Ndc1, Ints4, Dennd6b, Zfyve19, Tmem43, Pcbp2, Lrriq3, Fpgt, Dnajc17, Chchd4, Osbpl1a, Neurl2, Ctsa, Rpl27, Pih1d1, Khdrbs2, Eif4e, Gem, Pum3, Polr1h, Ube2q1, Thrap3, Ndufs7,
Calm2, Dcph1, Zfp292, Snx17, Slc7a6os, Prmt7, Eif2b4, Scamp3, Tbc1d10b, Fitm2, Zng1a, Nmt1, Cox7c, Nf1, Slc3a2, Ccdc107, Bicd2, Snapin, Rpl15, Pdik1l, Nkiras1, Btg1, Ahcy, Zfp94, Tmem167b,
Tesk1, Ppp1r8, Lrrc8a, Thyn1, Rpusd4, C1h19orf81, Pnrc1, Ica1, Septin6, Hbp1, Cwc25, C1qa, Slc5a6, Lrrc73, Dnaja1, Atraid, Slc38a2, Rpl37, Rnf187, Rgl2, Ino80c, Rpia, Pdcl3, Dgcr8, Atp5mf,
Timm13, Thoc3, Tfrc, Pnpo, Nfkbil1, Fbxw4, Bloc1s2, Atp6v1g2, Agpat4, Syt5, Nup153, Mta2, Kif11, Ing4, Gucy2c, Dpy19l4, Ttc39d, Srsf7, Bub3, Arl4d, Pim3, Ndufc2, Calm1, Tor2a, Klf2,
Zfp189, Wwox, Nipsnap2, Mrpl50, Vps33a, Tpt1, Taf13, Jund, Eprs1, Dctn4, Syt7, Nip7, Mrps31, Cog8, Virma, Txlna, Tut1, Top3b, Wdr81, Proser3, Pabpc4, Dnm1l, Wbp1l, Trmt13, Sass6,
Dnajc8, Dcp1a, Dclk1, Srsf3, Nrarp, Gadd45g, Abcf2, Mob4, Cic, Ccdc124, Carnmt1, Trappc9, H4c14, Eif5, Vdac1, Slc25a25, Mcoln1, Cep120, Ubac1, Timm10, Rasd1, Chrac1, Cdc37l1, Tmsb10, Tmed2,
Rgs2, Ninj1, Grcc10, Ehd3, Acbd4, Sugp1, Nus1, Ncln, Mau2, Sbno1, Rnd1, Naa40, Mier2, Fbxo7, Slc33a1, C1h11orf98, Kansl3, Pax6, Nsfl1c, C11h3orf38, Iapp, Eif3f, Adsl, Ado, Noc4l,
Ddx51, Ddit3, Cyp1b1, Cep78, Terf2, Atad1, Zscan21, Secisbp2, Jup, Cxxc1, Cdc34, Akap12, Rab5if, Ppp1r12b, Orai2, Insig1, Dusp5, Sppl2a, Skp1, Riok2, Pak1, Drc8, Cltc, Prkrip1, Mustn1,
Eloa2l, Dcaf1, C2h4orf46, Psmb6, Psmb6l1, Etfdh, Wdr45b, Rplp2, Ddx50, Rpl5, Ptprn, Mapk10, Cinp, Zfp180, Zfand2a, Rbpj, Parp1, Ostc, Hist1h2bq, Dhx33, Ubc, Slc41a1, Rpp40, Eloc, Actr1a,
Lrch4, Fbxo38, Abhd2, Vegfa, Deaf1, Ccnh, Aacs, Trak2, Stradb, Slc25a32, Fbxl15, Dcaf13, Actb, Snx19, Mtif2, Spcs2, Prkcsh, Odad3, Adck5, Rhbdl2, Ubb, Rps8, Ldlr, Mbd1, Cfap20,
Scfd2, Pdrg1, Tmem242, Arl14ep, Vps4a, Ulk2, Tars2, Psmb2, Nup54, Zer1, Nop14, Grk4, Zup1, Stn1, Proser1, Mad1l1, Ndufs5, Fen1, Setdb1
